Compound: Kinome_3224
Species: Homo sapiens
Database: DSigDB
Evidence: kinase inhibitor profiling, Roche panel

Targets (1):
- CLK4 (CDC like kinase 4): Ki 12.5893 nM
